dof45 binding targets
Arabidopsis thaliana, Plant Cistrome DAP-seq (O'Malley et al. 2016)

Family: C2C2dof
GEO sample: GSM1925203
Assay: DAP-seq on PCR-amplified, unmethylated leaf genomic DNA
Peaks: 797
Target rule: peak summit from 1,000 bp upstream to 200 bp downstream of the gene start

Genes with a peak near their start (252):
ACLA-3 AGL12 AOX2 AT1G03590 AT1G03670 AT1G04500 AT1G05640 AT1G05675 AT1G06510 AT1G12050 AT1G14040 AT1G14688 AT1G15450 AT1G15970 AT1G16170 AT1G17090 AT1G19010 AT1G20360 AT1G21740 AT1G23880 AT1G26180 AT1G26590 AT1G26798 AT1G27260 AT1G27752
AT1G28375 AT1G30780 AT1G33340 AT1G34030 AT1G48400 AT1G48840 AT1G51520 AT1G53430 AT1G54680 AT1G55200 AT1G60230 AT1G63720 AT1G66235 AT1G69572 AT1G70040 AT1G71300 AT1G77040 AT1G77060 AT1G77400 AT1G77680 AT1G80140 AT1G80540 AT2G01010 AT2G01020 AT2G01021
AT2G01023 AT2G01370 AT2G01410 AT2G01422 AT2G01580 AT2G02400 AT2G05270 AT2G06020 AT2G08986 AT2G16586 AT2G18860 AT2G18920 AT2G18930 AT2G20100 AT2G20613 AT2G21530 AT2G22660 AT2G24470 AT2G24480 AT2G24755 AT2G28580 AT2G30540 AT2G31862 AT2G32240 AT2G36570
AT2G37420 AT2G39850 AT2G40233 AT2G41640 AT2G42320 AT2G43730 AT2G44010 AT2G46230 AT2G46910 AT2G47200 AT2G47210 AT2G47960 AT3G01572 AT3G02910 AT3G07568 AT3G11773 AT3G15359 AT3G17800 AT3G21140 AT3G21945 AT3G22800 AT3G24420 AT3G24535 AT3G25150 AT3G25727
AT3G26782 AT3G28155 AT3G29255 AT3G29633 AT3G41979 AT3G44220 AT3G44760 AT3G44800 AT3G51070 AT3G52230 AT3G57470 AT3G57990 AT3G58800 AT3G60310 AT3G66652 AT4G01593 AT4G04180 AT4G08160 AT4G09160 AT4G11910 AT4G13360 AT4G14380 AT4G15061 AT4G21240 AT4G22160
AT4G23340 AT4G23520 AT4G26620 AT4G29110 AT4G32020 AT4G35870 AT4G40080 AT5G03460 AT5G06330 AT5G06470 AT5G07360 AT5G10340 AT5G10580 AT5G10946 AT5G11130 AT5G23350 AT5G23360 AT5G23370 AT5G24735 AT5G24870 AT5G26320 AT5G28000 AT5G37478 AT5G39785 AT5G40520
AT5G41620 AT5G42360 AT5G44220 AT5G47510 AT5G50010 AT5G50011 AT5G50012 AT5G53144 AT5G53730 AT5G53740 AT5G56560 AT5G59960 AT5G61412 AT5G62780 AT5G64220 AT5G66420 ATAUX2-11 ATH1 B160 BAG6 BRL2 bZIP CALS1 CLE14 CRK27
CRR3 CYCA1;2 CYP71B19 DAC DJ1A DPMS3 EBS3 emb2737 EMB2758 FAP2 G6PD4 GAD GB2 GC1 GID1C GLL22 GLR2.1 GPX2 GSTU10 HAT3 HB22 HBP1 HDG8 HOL1 IMPA-5
IMPA-6 KUOX1 LAS LKP2 MIR156d MIR822 MLO12 MT2A MYB68 MYB84 NAC012 NDB4 NIP6;1 NUDX27 OMT1 PAP20 PERK1 PGK1 PIN4 PK1B PnsB1 PSB27 PTAC6 PUX3 PWP2
PYD1 QRT2 RAB7A REV7 RGL2 RHD6 RLP24 SAP130a SLT1 SNAP33 SOG1 SUA TAS1C TES TIC110 TIM17-2 TMKL1 UNE6 VAMP713 VAMP725 VIK VLN4 VPS28-1 WIH1 XCP1
XIF XIP1
